Organism: Rattus norvegicus
Source: Gene Ontology annotations
Aspect: biological process
Evidence codes: IMP mutant phenotype

Genes annotated directly (1):
- Creb1 (cAMP responsive element binding protein 1): involved in, IMP PMID:16382163

GO term: chemotaxis to arachidonate
The directed movement of a motile cell or organism in response to the presence of arachidonic acid.
Identifier: GO:0034670
Synonyms: chemotaxis to arachidonic acid
Parent terms: is a chemotaxis
